# amine metabolic process

Organism: Candida dubliniensis CD36
Source: Gene Ontology annotations
Aspect: biological process
Evidence codes: IEA electronic annotation

The chemical reactions and pathways involving any organic compound that is weakly basic in character and contains an amino or a substituted amino group. Amines are called primary, secondary, or tertiary according to whether one, two, or three carbon atoms are attached to the nitrogen atom.

Genes annotated directly (2):
- AMO1 (Amo1p): acts upstream of or within, IEA
- AMO2 (Amo2p): acts upstream of or within, IEA

Further genes annotated to more specific terms (3):
SPE1 SPE3 CD36_81220

Identifier: GO:0009308
Synonyms: amine metabolism; cellular amine metabolic process
Parent terms: is a metabolic process
Child terms with annotated genes: biogenic amine metabolic process (2); amine biosynthetic process (1); amine catabolic process (1); cytokinin metabolic process (1)
